Organism: Homo sapiens
Source: ChEA3 tissue library, lung
Content: genes co-expressed with the factor in samples of this tissue

Co-expressed genes (300):
EP400, ZNF592, SEC16A, NSD1, IGF1R, TRRAP, HERC2, MED13L, BLTP2, HUWE1, NF1, RFX7, KMT2D, TCF20, ARHGAP35, SETD5, HECTD4, CIC, PRRC2B, SIPA1L3, SIN3A, ECPAS, MED13, CHD8, MPRIP,
MTOR, MDN1, SP1, TJP1, BPTF, ACACA, USP34, GTF2I, CNOT1, WDFY3, MED14, KIF1B, ATP2A2, ANKRD17, FOXK2, LARP1, ZNF507, SUPT6H, DLG5, SMCR8, GOLGA3, EP300, RAI1, USP32, TNRC6A,
CDC42BPB, CAMSAP1, SMG1, FGD6, ACIN1, MEGF8, KANSL1, PRR12, NR2C2, ANKHD1-EIF4EBP3, KDM5C, DOCK1, ZNF618, PRPF8, TET3, MAML1, HECTD1, STRN, PDE8A, ZNRF3, MYO18A, KMT2B, AFF4, GCN1, LIG3,
NUFIP2, TRIP12, TNS3, INO80, USP24, ICE1, NCOA6, ZZEF1, GLIS3, TBC1D8, MPDZ, LAMA5, USP9X, ZMYM4, BAZ1B, PRRC2C, DMXL2, RNF213, PKD1P1, RBM12B, TASOR2, NCOA3, BOD1L1, ARFGEF2, TANC2,
CAMSAP2, GOLGA4, LMTK2, TNRC18, TNKS, ARHGEF11, CELSR1, CREBBP, TLK2, MRTFB, HERC2P2, ATG2B, BIRC6, TEAD1, CUEDC1, TAOK1, MYO1E, RGP1, SAMD4B, MYEF2, TP53BP1, RABGAP1, PRR14L, GOLGB1, AGAP1,
PATL1, FAN1, NCOR2, SPAG9, NFAT5, MTCL2, AFF1, JADE3, USP40, VPS13A, CTD-2010I16.1, BRWD3, TEP1, EIF4B, PIKFYVE, RALGAPB, EPN2, ASH1L, BCL9, CDK13, UBN2, LRRC37A4P, DYNC1H1, RAD50, ANKIB1,
FANCC, SLC23A2, KIAA1549, ZBTB39, AKAP11, SHANK2, PKP4, PPIP5K1, ATRN, ROCK2, SPEN, ZBED6, GSE1, TMEM131, TMEM65, SMAD3, IQSEC2, HTT, POGZ, MID1, MTA1, KDM3B, CHD6, MAMDC4, NPEPPS,
SETD1B, ANKRD52, SMG6, PRAG1, UBR5, OCRL, SRCAP, CLPX, CLTC, DNM1, SETD7, CPLANE1, INTS2, CHD4, LHX4, SYMPK, VPS54, CMTM4, BAHCC1, ALMS1, ANKFY1, CABIN1, MTX3, IBTK, WNK1,
GOLGA2P7, UBR4, VPS13C, CCDC85C, ABL1, SCAF8, EIF3A, DICER1, UBR3, NEO1, PHKA1, AP2B1, CTNND1, HCFC1, ZC3H11A, NBPF9, AKT2, CLASP2, SRC, ARHGAP5, TBX18, ARFGEF1, FMNL2, STAG3, ZFP91,
TPR, XPO7, PDS5A, ABCC1, TOP2B, TBC1D16, CHD2, CLDN20, RBM12, NINL, PUM2, PIK3C2A, POLR1A, CHD3, FAM168A, FAM120A, DNMBP, MAVS, CDC42BPA, CDK12, PHRF1, HNRNPUL1, HNRNPL, ZBTB40, BAZ2A,
MCM3AP, MAP7, MTUS1, ZNF532, GBF1, PDXK, PRKCA, ARID1A, ATXN7L3, ZFP41, SETD2, LAMB1, BCOR, THSD4, SMC1A, CTNNA1, ASXL2, HEATR5A, NBPF20, MTCL1, RALGAPA2, DMXL1, EHBP1, RP11-274B21.1, ZSCAN29,
CASK, PHF2, ZMYM3, ZC3H12C, RIC1, KSR1, PDZD8, TNFRSF10B, TPCN1, CEP170B, ASXL1, ATXN2L, LPGAT1, RP5-862P8.2, PPP1R26, NSD2, ERC1, HIP1, EXOC7, MED12, RP11-219A15.1, GSK3B, SFSWAP, FLNB, PANK3

Transcription factor: ZNF609 (zinc finger protein 609)
